# GO0006935 chemotaxis

Organism: Homo sapiens
Source: miEAA, miRWalk GO mature

microRNAs (75):
hsa-miR-23a-3p, hsa-miR-98-5p, hsa-miR-15b-5p, hsa-miR-10a-5p, hsa-miR-132-3p, hsa-miR-126-5p, hsa-miR-96-5p, hsa-miR-24-3p, hsa-miR-92a-3p, hsa-let-7c-5p, hsa-miR-30a-5p, hsa-miR-32-5p, hsa-miR-103a-3p, hsa-let-7b-5p, hsa-miR-340-5p, hsa-miR-146a-5p, hsa-miR-424-5p, hsa-miR-181a-5p, hsa-miR-30a-3p, hsa-miR-766-3p, hsa-miR-200a-3p, hsa-miR-769-5p, hsa-miR-7-5p, hsa-miR-193b-3p, hsa-miR-877-5p,
hsa-miR-615-3p, hsa-miR-128-3p, hsa-miR-744-5p, hsa-let-7e-5p, hsa-miR-1914-5p, hsa-miR-335-5p, hsa-miR-148b-3p, hsa-miR-373-3p, hsa-miR-26a-2-3p, hsa-miR-320a-3p, hsa-miR-205-5p, hsa-miR-155-5p, hsa-miR-199a-3p, hsa-miR-181d-5p, hsa-miR-16-5p, hsa-miR-28-5p, hsa-miR-1-3p, hsa-miR-375-3p, hsa-miR-378a-3p, hsa-miR-124-3p, hsa-miR-17-5p, hsa-miR-101-3p, hsa-miR-744-3p, hsa-miR-140-5p, hsa-miR-10b-5p,
hsa-miR-23b-3p, hsa-miR-221-3p, hsa-miR-92b-3p, hsa-miR-31-5p, hsa-miR-26a-5p, hsa-miR-497-5p, hsa-miR-204-5p, hsa-miR-195-5p, hsa-miR-143-3p, hsa-miR-25-3p, hsa-let-7a-5p, hsa-miR-503-5p, hsa-miR-93-3p, hsa-miR-125b-5p, hsa-miR-126-3p, hsa-miR-34a-5p, hsa-miR-141-3p, hsa-miR-192-5p, hsa-miR-9-5p, hsa-miR-186-5p, hsa-miR-215-5p, hsa-miR-125a-5p, hsa-miR-30c-5p, hsa-miR-26b-5p, hsa-miR-21-5p
